Disease: infantile onset multisystem autoimmune disease 4
Species: Xenopus laevis
Database: Alliance of Genome Resources disease annotations
Description: An infantile onset multisystem autoimmune disease characterized by onset of various autoimmune diseases in early childhood that has material basis in homozygous mutation in the PDCD1 gene on chromosome 2q37.
Identifier: DOID:0061163
Synonyms: AIMTBS; autoimmune disease with susceptibility to mycobacterium tuberculosis
Parent terms: is a autosomal recessive disease; is a infantile onset multisystem autoimmune disease; is a tuberculosis
Evidence codes: IEA electronic annotation

Associated genes (2):
- pdcd1.L (programmed cell death 1 L homeolog): implicated via orthology, IEA based on PDCD1 (Hsa)
- pdcd1.S (programmed cell death 1 S homeolog): implicated via orthology, IEA based on PDCD1 (Hsa)
